Gene set: aorta endothelium
Species: Homo sapiens
Database: Harmonizome dataset TISSUES Curated Tissue Protein Expression Evidence Scores
Description: Simple squamous epithelium which lines the lumen side of the blood vessel. (BRENDA Tissue and Enzyme Source Ontology, BTO_0000394)
Set type: tissue
Association: protein-tissue associations by integrating evidence from manual literature curation
Measurement: association by literature curation

Genes (31):
AEBP1, TRPV4, CLCN6, CLCN5, ARNT, DNAJB6, TSC2, CLCN2, PHLDB2, FLNB, PLOD2, RIPK3, ANGPTL4, APBB2, FBN2, SAMD9, MCAM, FN1, RPA1, CLCN3, GNPDA2, CCL23, PTPRG, FKBP5, THBS1,
ITGAV, NOTCH1, SECISBP2L, ANTXR2, TCERG1, DNAJC13
